Gene group: Gustatory receptor-like (GRL)
Species: Drosophila melanogaster
Database: FlyBase gene groups
Identifier: FBgg0001855
Parent terms: subgroup of Ion channels of unclassified conductance (UIC); subgroup of Chemoreceptors (CHEMOR)

Members (10):
- Grl65a (Gustatory receptor-like 65a)
- Grl62b (Gustatory receptor-like 62b)
- Grl36b (Gustatory receptor-like 36b)
- Grl36a (Gustatory receptor-like 36a)
- Grl58a (Gustatory receptor-like 58a)
- Grl62a (Gustatory receptor-like 62a)
- GrlHz (Gustatory receptor-like Holozoa)
- Grl40a (Gustatory receptor-like 40a)
- Grl62c (Gustatory receptor-like 62c)
- Grl43a (Gustatory receptor-like 43a)
